regulation of motor neuron migration (GO:1905483)
Caenorhabditis elegans, WormEnrichr library GO Biological Process 2018

Set type: genes annotated to a Gene Ontology biological process

Genes (11):
cfz-2 cwn-1 cwn-2 egl-20 lin-17 lin-18 lin-44 mig-1 mom-2 mom-5 vab-8
